Set: GOBP_REGULATION_OF_SULFUR_METABOLIC_PROCESS
Species: Homo sapiens
Database: MSigDB 2026.2.Hs, GO biological process
Description: regulation of sulfur metabolic process
Exact source: GO:0042762

Members (14):
- BCKDK (branched chain keto acid dehydrogenase kinase)
- LRRC58 (leucine rich repeat containing 58)
- MIR21 (microRNA 21)
- NFE2L2 (NFE2 like bZIP transcription factor 2)
- PDK1 (pyruvate dehydrogenase kinase 1)
- PDK2 (pyruvate dehydrogenase kinase 2)
- PDK3 (pyruvate dehydrogenase kinase 3)
- PDK4 (pyruvate dehydrogenase kinase 4)
- PDP1 (pyruvate dehydrogenase phosphatase catalytic subunit 1)
- PDPR (pyruvate dehydrogenase phosphatase regulatory subunit)
- PGK1 (phosphoglycerate kinase 1)
- SIRT4 (sirtuin 4)
- SP1 (Sp1 transcription factor)
- TPK1 (thiamin pyrophosphokinase 1)
